Transcription factor: Pwp1 (PWP1 homolog, endonuclein)
Species: Mus musculus
Database: TFLink, small-scale evidence

Targets (1):
- Stat3 (signal transducer and activator of transcription 3): inferred by curator [TRRUST]; PMID 29087512, 25335925
